# tuberin

Organism: Homo sapiens
Source: Harmonizome dataset GeneRIF Biological Term Annotations
Set type: biological term
Association: gene-biological term associations from literature-supported statements describing functions of genes
Measurement: association by literature curation

Genes (28):
AKT1, AKT1S1, BRAF, CCNB1, CDKN1B, CXCR4, CYBA, EIF4EBP1, EPAS1, ERBB2, EREG, MTOR, MYCBP2, OGG1, OPRD1, OPRK1, OPRM1, PSMD9, RHEB, RPS6, RPS6KA1, SKP2, SMAD2, SMAD3, TFE3,
TSC1, TSC2, YWHAZ
